Disease: Retinoid dermatitis
Species: Homo sapiens
Database: DisGeNET, all sources
UMLS: C1274989
Class: Disease or Syndrome

Score below 0.1, mostly text-mined (9):
ADRA1A, ADRA2B, BRS3, EDNRA, GPR42, SSTR4, LPAR2, CXCR6, ACKR3
